# protein-arginine omega-N symmetric methyltransferase activity

Organism: Arabidopsis thaliana
Source: Gene Ontology annotations
Aspect: molecular function
Evidence codes: IBA biological aspect of ancestor; IEA electronic annotation

Catalysis of the addition of a second methyl group to methylated peptidyl-arginine. Methylation is on the terminal nitrogen (omega nitrogen) residue that is not already methylated, resulting in symmetrical peptidyl-N(omega),N'(omega)-dimethyled arginine residues.

Genes annotated directly (2):
- AT3G28700 (NADH dehydrogenase ubiquinone complex I, assembly factor-like protein (DUF185)): enables, IEA; IBA
- AT1G04900 (NADH dehydrogenase ubiquinone complex I, assembly factor-like protein (DUF185)): enables, IEA

Identifier: GO:0035243
Synonyms: protein arginine omega-N symmetric methylase activity; protein arginine omega-N symmetric methyltransferase activity
Parent terms: is a protein-arginine N-methyltransferase activity
